Gene list: PMC10055176__F8
Species: Homo sapiens
Database: Harmonizome dataset PFOCR Pathway Figure Associations 2024
Description: Changes in Environmental Stress over COVID-19 Pandemic Likely Contributed to Failure to Replicate Adiposity Phenotype Associated with Krtcap3 (Pathway Figure Optical Character Recognition, )
Study: PMC10055176
Link: https://pfocr.wikipathways.org/figures/PMC10055176__F8.html
Set type: pathway
Association: protein-pathway associations extracted from figures in published literature
Measurement: association by literature curation

Genes (13):
- AACS (acetoacetyl-CoA synthetase)
- MSX2 (msh homeobox 2)
- FDFT1 (farnesyl-diphosphate farnesyltransferase 1)
- TARDBP (TAR DNA binding protein)
- SCAP (SREBF chaperone)
- CP (ceruloplasmin)
- SREBF1 (sterol regulatory element binding transcription factor 1)
- BCL2L11 (BCL2 like 11)
- MSMO1 (methylsterol monooxygenase 1)
- SREBF2 (sterol regulatory element binding transcription factor 2)
- FOXC1 (forkhead box C1)
- INSIG1 (insulin induced gene 1)
- HMGCR (3-hydroxy-3-methylglutaryl-CoA reductase)
